bronchus lamina propria
Mus musculus, Alliance of Genome Resources curated wild-type expression

Identifier: EMAPA:35194
Parent terms: is a lamina propria; part of bronchus
Aspect: anatomical structure

Genes expressed here (1):
- Eln (elastin): (TS27, RNA in situ) PMID:15900406
